Disease: Hidradenitis Suppurativa
Species: Homo sapiens
Database: DisGeNET, curated associations
UMLS: C0162836
Class: Disease or Syndrome

Associated genes (7):
- NCSTN (nicastrin): score 0.46; GENOMICS_ENGLAND; 1 papers
- PSENEN (presenilin enhancer, gamma-secretase subunit): score 0.42; GENOMICS_ENGLAND; 2 papers
- NLRP3 (NLR family pyrin domain containing 3): score 0.33; CTD; 1 papers
- MEFV (MEFV innate immunity regulator, pyrin): score 0.31; CTD; 1 papers
- GJB2 (gap junction protein beta 2): score 0.30; CTD; 1 papers
- PSTPIP1 (proline-serine-threonine phosphatase interacting protein 1): score 0.30; CTD; 1 papers
- NOD2 (nucleotide binding oligomerization domain containing 2): score 0.30; CTD; 1 papers
